Relations of Homo sapiens SCGB1D4 in curated interaction databases, through Pathway Commons

SCGB1D4 interacts with ADAM9 (IntAct/BioGRID) [PMID 28514442, 33961781]; ADGRV1 (IntAct/BioGRID) [PMID 28514442, 33961781]; ARSK (IntAct/BioGRID) [PMID 28514442, 33961781]; BACE1 (IntAct/BioGRID) [PMID 28514442, 33961781]; BCHE (IntAct/BioGRID) [PMID 28514442, 33961781]; C6orf120 (IntAct/BioGRID) [PMID 28514442, 33961781]; CACNA2D1 (IntAct/BioGRID) [PMID 28514442, 33961781]; CACNA2D2 (IntAct/BioGRID) [PMID 28514442, 33961781]; CD109 (IntAct/BioGRID) [PMID 28514442, 33961781]; CERCAM (IntAct/BioGRID) [PMID 28514442]; CNNM1 (IntAct/BioGRID) [PMID 28514442, 33961781]; CNTNAP3 (IntAct/BioGRID) [PMID 28514442, 33961781]; COL6A2 (IntAct/BioGRID) [PMID 28514442, 33961781]; EGFR (IntAct/BioGRID) [PMID 28514442, 33961781]; ERAP1 (IntAct/BioGRID) [PMID 28514442, 33961781]; HSPA5 (IntAct/BioGRID) [PMID 28514442, 33961781]; ITGA8 (IntAct/BioGRID) [PMID 28514442]; LAMA3 (IntAct/BioGRID) [PMID 28514442]; LARGE2 (IntAct/BioGRID) [PMID 28514442]; LNPEP (IntAct/BioGRID) [PMID 28514442, 33961781]; NAALAD2 (IntAct/BioGRID) [PMID 28514442, 33961781]; PRUNE1 (IntAct/BioGRID) [PMID 28514442, 33961781]; RNF130 (IntAct/BioGRID) [PMID 28514442, 33961781]; SCARB1 (IntAct/BioGRID) [PMID 28514442, 33961781]; TMEM67 (IntAct/BioGRID) [PMID 28514442].
SCGB1D4 interacts with TXNDC16 (IntAct/BioGRID) [PMID 28514442].